Organism: Drosophila melanogaster
Source: FlyBase phenotype annotations (phenotypic class, or the anatomical structure affected)
Aspect: phenotypic class
Further genes annotated only to more specific terms: 994

Genes whose perturbation gives this phenotype (363):
- btv: btv<1> PMID:9405700
- CG32572: CG32572<BG01683> (recessive) PMID:19519879
- ERR: ERR<G4389> (adult stage) PMID:33981260
- ine: ine<1> PMID:1334137
- grunt: grunt<1> (recessive) PMID:8454205
- mnb: mnb<4> PMID:7857639; mnb<1> PMID:7857639; mnb<3> PMID:7857639; 1 more
- grdf: grdf<1> (recessive) PMID:8454205
- usdy: usdy<1> (recessive) PMID:8454205
- CAP: CAP<42b> (third instar larval stage) PMID:23293294; CAP<49e> (third instar larval stage) PMID:23293294
- mbt: mbt<P1> (adult stage) PMID:34125184
- 5-68: 5-68<5-68> (recessive) PMID:10934246
- acj6: acj6<1> (larval stage) PMID:1905022; acj6<5> (recessive) PMID:10069339; acj6<1> (recessive) PMID:10069339; 3 more
- tmod: tmod<KK108701> (adult stage) PMID:27020741
- Sesn: Sesn<L431E> (adult stage) PMID:35859173; Sesn<BG01215> (recessive) PMID:19519879
- RapGAP1: RapGAP1<BG01433> (recessive) PMID:19519879
- Bacc: Bacc<BG00151> (recessive) PMID:19519879
- slgA: slgA<1> PMID:3104567
- lama: lama<BG02523> (recessive) PMID:19519879
- eca: eca<BG02188> (recessive) PMID:19519879
- so: so<mda> (larval stage, recessive) PMID:10212293
- DAT: DAT<Z2-1744> PMID:18457233
- sei: sei<1> (heat sensitive) PMID:12867522
- smi65A: smi65A<1> (recessive) PMID:8722782
- spin: spin<k02511> (recessive) PMID:7789767; spin<k02511> (recessive); spin<1>
- Pino: Pino<smi21F> (recessive) PMID:8722782
- kuz: kuz<1> (somatic clone) PMID:8703057
- sgl: sgl<BG01214> (recessive) PMID:19519879
- nompB: nompB<2> (recessive) PMID:10934246; nompB<3> (recessive) PMID:10934246; nompB<1> (recessive) PMID:10934246
- Pka-C1: Pka-C1<B10> PMID:8352940; Pka-C1<MB581> PMID:8352940; Pka-C1<T4> PMID:7946340; 1 more
- speck: speck<lo> (recessive) PMID:10710313
- pyd: pyd<1> (recessive) PMID:8454205
- px: px<BG02217> (recessive) PMID:19519879
- f: f<344> (larval stage) PMID:8011334
- CG14478: CG14478<BG02377> (recessive) PMID:19519879
- per: per<Clk> (semidominant) PMID:2116357; per<01.tYa> PMID:3027703; per<s> (semidominant) PMID:2112912; 19 more
- raskol: raskol<BG02522> (recessive) PMID:19519879
- pk: pk<sple-1> PMID:25763846
- mbmC: mbmC<1> PMID:4020527
- E64: E64<1> (recessive) PMID:7772790
- SF1: SF1<BG01893> (recessive) PMID:19519879
- Paip1: Paip1<BG02470> (recessive) PMID:19519879
- Khc: Khc<6> PMID:8913751; Khc<1ts> PMID:8913751; Khc<BD> PMID:8913751; 5 more
- bru1: bru1<BG01566> (recessive) PMID:19519879
- Fas1: Fas1<TE77> (recessive) PMID:8404529; Fas1<TE77> (recessive) PMID:8454205
- caboose: caboose<fg> (larval stage, recessive) PMID:11342381
- tws (twins): tws<59> (recessive) PMID:8050365; tws<55> (recessive) PMID:8050365; tws<CB-5218-3> (adult stage) PMID:33981260
- rut: Adcy1<rut-2080> (adult stage) PMID:39333212; Adcy1<rut-1> (recessive) PMID:8454205
- retn: retn<z2-428> (female) PMID:15576402
- rls: rls<1>
- sps: sps<1>
- babo: babo<CΔ1> (larval stage) PMID:38913612
- dnc: Pde4<dnc-1> (recessive) PMID:8454205; Pde4<dnc-1> PMID:23595750; Pde4<dnc-1> (adult stage) PMID:39333212
- para (paralytic): para<ts1> (recessive, heat sensitive) PMID:6096206; para<ts1> (recessive, heat sensitive) PMID:8770597; para<Ocd-1> (male); 14 more
- CG13377: CG13377<BG01596> (recessive) PMID:19519879
- fru: fru<sat> (male) PMID:11206081; fru<3> (male) PMID:11206081; fru<4> (male) PMID:11206081; 3 more
- rk: rk<4> PMID:12151362
- smi61A (smell impaired 61A): smi61A<1> (recessive) PMID:8722782
- Cyfip: Cyfip<I471V> (adult stage, dominant) PMID:37704042; Cyfip<P760L> (adult stage, dominant) PMID:37704042
- Mhc: Mhc<+memb> PMID:8887536; Mhc<S1> (recessive, heat sensitive) PMID:15051736; Mhc<5> (dominant) PMID:15051736; 1 more
- Nf1: Nf1<P1> PMID:9115203; Nf1<P2> PMID:9115203
- smi28E: smi28E<1> (recessive) PMID:8722782
- rsh: rsh<1> PMID:8367473
- cac: cac<1> (recessive) PMID:3106148; cac<TS2> (recessive, heat sensitive) PMID:10790395; cac<S> (recessive, heat sensitive) PMID:10790395
- smi45E: smi45E<1> (recessive) PMID:8722782
- CkIalpha: CkIα<BG01498> (recessive) PMID:19519879
- smi98B: smi98B<1> (recessive) PMID:8722782
- poe: poe<03420> PMID:8846899; poe<2> PMID:8846899; poe<1> PMID:8846899
- tilK: tilK<1> (larval stage) PMID:8011334; tilK<1> (larval stage)
- drl: drl<exc21> PMID:12488817
- for (foraging): for<lsR92> PMID:2509284; for<lsR92> PMID:1521800; for<lsR92> PMID:8458574; 24 more
- WASp: WASp<3> (recessive) PMID:11149916; WASp<2> (recessive) PMID:11149916; WASp<1> (recessive) PMID:11149916
- rdgB: rdgB<1> PMID:1556632; rdgB<P36> (dominant) PMID:1556632; rdgB<P63> PMID:1556632; 3 more
- sgg: sgg<EP1576> PMID:17360579; sgg<twkr> PMID:17360579; sgg<E6> PMID:17360579; 2 more
- Dyrk2: Dyrk2<1> (recessive) PMID:8722782
- Tbh: Tbh<nM18> (adult stage, male) PMID:24852170; Tbh<nM18> (adult stage, male) PMID:19160504; Tbh<nM18> (adult stage, female) PMID:19160504; 2 more
- dco: dco<S> PMID:10446052; dco<L> PMID:10446052
- Orc3: Orc3<vr6.6> (recessive) PMID:10402193; Orc3<lE344> (recessive) PMID:10402193; Orc3<lE49> (recessive) PMID:10402193
- nolo: nolo<Δ4-12> (larval stage) PMID:24859129
- amon: amon<unspecified> (larval stage) PMID:12586710
- l(1)adl13: l(1)adl13<1>
- unc: unc<25> (adult stage, somatic clone) PMID:8011334; unc<25> (larval stage) PMID:8011334; unc<27> (larval stage) PMID:8011334; 6 more
- Csr: Csr<1> (dominant) PMID:8536975; Csr<3> (dominant) PMID:8536975; Csr<2> (dominant) PMID:8536975
- slo: slo<18>; slo<4> PMID:1857984; slo<1> PMID:1857984; 1 more
- Ten-a: Ten-a<cbd-KS96> (larval stage); Ten-a<cbd-KS96> (recessive) PMID:4020527
- Adar: Adar<6K1> (adult stage, recessive, heat sensitive) PMID:10966106; Adar<5I2> (adult stage, recessive, heat sensitive) PMID:10966106; Adar<5G1> (adult stage, recessive, heat sensitive) PMID:10966106; 12 more
- Sod1: Sod1<n1> PMID:7567977
- Sema2a: Sema2a<03474> (recessive) PMID:8269517; Sema2a<03021> (recessive) PMID:8269517
- Ih: Ih<e01599> (adult stage) PMID:28286469
- Ir25a: Ir25a<2> (larval stage) PMID:38359821; Ir25a<2> (adult stage) PMID:35780140; Ir25a<2> (adult stage) PMID:38573740
- mir-279 (mir-279 stem loop): mir-279<ex117> PMID:38110249
- biz: biz<SB8> PMID:8650222; biz<SB8> PMID:11401203
- mir-317: mir-317<BG01900> (recessive) PMID:19519879
- Rac2: Rac2<Δ> (male limited) PMID:24488496; Rac2<DG19808> (male limited) PMID:24488496
- Tango2: Tango2<G517> (adult stage) PMID:36502486
- GluClalpha: GluClα<unedited> (adult stage) PMID:39231215
- Z2-0557: Z2-0557<Z2-0557> PMID:18457233
- tilA: tilA<1> (larval stage) PMID:8011334
- NaCP60E: NaCP60E<smi60E> (recessive) PMID:8722782
- Dhc1: Dhc1<1> (larval stage) PMID:33570705
- ninaE: ninaE<17> (larval stage, recessive) PMID:10212293
- ppk29: ppk29<Δ> PMID:24241395
- tta: tta<1> PMID:12106145; tta<1>; tta<1> PMID:8052240
- RhoGEF64C: RhoGEF64C<BG00336> (recessive) PMID:19519879
- febA: febA<1> (recessive) PMID:2116124; febA<3> (recessive) PMID:2116124; febA<2> (recessive) PMID:2116124
- tilD: tilD<2> (larval stage) PMID:8011334; tilD<3> (larval stage) PMID:8011334; tilD<4> (larval stage) PMID:8011334; 1 more
- neb (nebbish): neb<TE8> (recessive) PMID:9398441; neb<k05702> (recessive) PMID:9398441; neb<01300> (recessive) PMID:9398441; 7 more
- tilP: tilP<1> (larval stage); tilP<1> (larval stage) PMID:8011334
- CCKLR-17D1: CCKLR-17D1<KK108482> (adult stage) PMID:27020741
- CG9171: CG9171<BG02019> (recessive) PMID:19519879
- BG01909: BG01909<BG01909> (recessive) PMID:19519879
- lkd: lkd<fg> (larval stage, recessive) PMID:11342381
- CkIIbeta: CkIIβ<And> (semidominant) PMID:2088180
- nompJ: nompJ<1> (recessive) PMID:10934246
- ctp: ctp<1> PMID:8898210
- BG01654: BG01654<BG01654> (recessive) PMID:19519879
- smiUNK: smiUNK<1> (recessive) PMID:8722782
- Ir68a: Ir68a<MB05565> (adult stage) PMID:28736172; Ir68a<MB05565> (adult stage) PMID:35780140
- osi: osi<100B> (larval stage) PMID:36266680
- Toki: Toki<1> (semidominant) PMID:7965384
- tim: tim<Y3502> (recessive) PMID:7760214; tim<01> (recessive) PMID:8128246; tim<Y3503> (recessive) PMID:7760214; 5 more
- ort: ort<1> PMID:12745634
- nonA: nonA<9e2-10> PMID:8244005; nonA<RRM1-RNP2> PMID:8722780; nonA<9>; 1 more
- nofG: nofG<S13>
- tilG: tilG<1> (larval stage); tilG<1> (larval stage) PMID:8011334
- cex (central complex): cex<KS181> (larval stage)
- spas: spas<10-12> PMID:15562320; spas<17-7> PMID:15562320; spas<5.75> PMID:15562320
- Pus7: Pus7<fs> (adult stage) PMID:30526862
- Z2-0115: Z2-0115<Z2-0115> PMID:18457233
- Ir60b: Ir60b<1> (adult stage) PMID:38573740; Ir60b<3> (adult stage) PMID:38573740
- fbl: fbl<1> (female, recessive) PMID:11238410
- Pdf: Pdf<+t3.530> PMID:12042820; Pdf<01> PMID:16176360; Pdf<01> (recessive) PMID:12042820
- plx: plx<a.fl> (dominant) PMID:7777542; plx<fl.cZa> (dominant) PMID:7777542
- smi27E: smi27E<1> (recessive) PMID:8722782
- ninaC: ninaC<2> (larval stage, recessive) PMID:10212293; ninaC<5> (larval stage, recessive) PMID:10212293
- rg: rg<p6> (adult stage) PMID:26100104; rg<p2> (adult stage) PMID:26100104
- Hdc: Hdc<JK910> (recessive) PMID:9736639
- Bsg: Bsg<BG02539> (recessive) PMID:19519879
- nompC: nompC<3> PMID:10744543; nompC<1> PMID:10744543; nompC<4> PMID:10744543; 2 more
- ttk: ttk<BG01491> (recessive) PMID:19519879
- ato (atonal): ato<1> (larval stage) PMID:21521614; ato<1> (recessive) PMID:7635049
- Bx: Bx<BG01536> (recessive) PMID:19519879
- nan: nan<dy5> PMID:17994098; nan<36a> PMID:17994098
- Dyro (Dpt-YFP repressor by overexpression): Dyro<BG01733> (recessive) PMID:19519879
- ebo: ebo<ebo-KS263> (larval stage, recessive) PMID:10876652
- tko: tko<25t> (recessive) PMID:17246073; tko<25t> PMID:4631596; tko<25t> PMID:4624778
- nompE: nompE<1> (recessive) PMID:10934246
- lphA: lphA<1> (larval stage) PMID:7789764; lphA<2> (larval stage) PMID:7789764
- CG42699: Cep162<1> (larval stage) PMID:38442096
- shakB: shakB<20> PMID:2127576; shakB<3> (semidominant) PMID:8228974; shakB<njP181> (recessive) PMID:8500183; 18 more
- kdn: Cs1<PC64> (recessive) PMID:17246073
- ms(1)244: ms(1)244<1> PMID:413701
- w: w<HSBJ> (dominant) PMID:7777542; w<unspecified> PMID:19160504
- wupA: wupA<5051> (recessive) PMID:2116353; wupA<9916> (recessive) PMID:2116353; wupA<13193> (recessive) PMID:2116353; 1 more
- hby (homebody): hby<fg> (larval stage, recessive) PMID:11342381
- Orco: Orco<1> (male) PMID:19966787
- BG01354: BG01354<BG01354> (recessive) PMID:19519879
- Aldh-III: Aldh-III<03610> PMID:21625551
- fra: fra<49B> PMID:8861904
- stld: stld<1> (recessive) PMID:8454205
- Dh44-R1: Dh44-R1<KK108591> (adult stage) PMID:27020741
- norpA: norpA<P41> (recessive) PMID:16990546; norpA<P12> (larval stage, recessive) PMID:10212293; norpA<P24> (larval stage, recessive) PMID:10212293
- Syt1: Syt1<AD1> (recessive) PMID:8100740; Syt1<AD4> (recessive) PMID:8100740; Syt1<T11> (recessive) PMID:8104705; 4 more
- Fas3: Fas3<E25> (recessive) PMID:8454205
- nAChRalpha7: nAChRα7<2> (recessive) PMID:6699687; nAChRα7<1> (recessive) PMID:6699687
- Dg: Dg<atu>
- neur: neur<BG02391> (male) PMID:18562639; neur<BG02587> (male) PMID:18562639; neur<BG02542> (recessive) PMID:19519879
- tilC: tilC<1> (larval stage) PMID:8011334
- l(1)adl1: l(1)adl1<ts1> (heat sensitive) PMID:2625649
- tilE: tilE<1> (larval stage) PMID:8011334; tilE<1> (larval stage)
- FucTA (alpha1,3-fucosyltransferase A): FutA<S89> (larval stage, recessive) PMID:40625669
- l(1)16Fc: l(1)16Fc<1929> (recessive) PMID:2116353; l(1)16Fc<1> (recessive) PMID:2116353; l(1)16Fc<459> (recessive) PMID:2116353
- Cam (Calmodulin): Cam<8t> PMID:9409836; Cam<3c1> PMID:9725845; Cam<3c1> PMID:9409836; 5 more
- Gr32a (Gustatory receptor 32a): Gr32a<KO> (adult stage, male) PMID:24852170
- uncl: uncl<4>; uncl<8K> (adult stage, somatic clone) PMID:8011334; uncl<unspecified> (recessive) PMID:10934246; 6 more
- tilO: tilO<1> (larval stage); tilO<1> (larval stage) PMID:8011334
- 5-HT2A: 5-HT2A<KK110704> (adult stage) PMID:27020741
- lola: lola<BG02731> (recessive) PMID:19519879; lola<BG02501> (recessive) PMID:19519879
- Rdl: Rdl<MD-RR> (heat sensitive) PMID:12867522; Rdl<MB08800> PMID:24241395
- CG5946: CG5946<BG02420> (recessive) PMID:19519879
- Lar: Lar<5.1> (recessive) PMID:8598047; Lar<5.5> (recessive) PMID:8598047; Lar<13.2> (recessive) PMID:8598047; 2 more
- aperC: aperC<1> (recessive) PMID:3091429; aperC<1> (recessive, heat sensitive)
- tsr: tsr<KK108706> (adult stage) PMID:27020741
- Ir76b: Ir76b<1> (adult stage) PMID:38573740
- CrebB: CrebB<hs.572> (heat sensitive) PMID:7720066
- nob: nob<KS49> (larval stage, recessive) PMID:10876652; nob<KS49> PMID:4020527; nob<KS49> PMID:8126596
- eag: eag<1> (recessive) PMID:8770597; eag<X6> (recessive) PMID:1901818; eag<sc29> (recessive) PMID:1901818; 10 more
- mah: mah<e03587> (adult stage) PMID:28193893
- rpr: rpr<GMR.PW> (larval stage, recessive) PMID:10212293
- SerT: SerT<GD3824> (adult stage) PMID:27020741; SerT<UAS.cPa> (adult stage) PMID:27020741; SerT<KK108310> (adult stage) PMID:27020741
- Sod2: Sod2<n283> (adult stage) PMID:19148770
- Paics: Paics<BG01949> (recessive) PMID:19519879; Paics<BG02495> (recessive) PMID:19519879
- Frq2: Frq2<V7> (dominant) PMID:2116353
- scrt: scrt<jo14> (recessive) PMID:7557390; scrt<jo17> (recessive) PMID:7557390; scrt<jo11> (recessive) PMID:7557390; 1 more
- tilM: tilM<1> (larval stage); tilM<1> (larval stage) PMID:8011334
- hypnos-3: hypnos-3<I> (recessive) PMID:9380715
- akaal: akaal<1>
- muc: Dlat<muc-1> (recessive) PMID:8454205; Dlat<muc-1>
- egh: egh<cm> PMID:16979554; egh<cm2> PMID:16979554
- BG02022: BG02022<BG02022> (recessive) PMID:19519879
- Galphas: Gαs<B19> (recessive)
- l(3)L1231: l(3)L1231<BG02276> (recessive) PMID:19519879
- Syx4: Syx4<BG01469> (recessive) PMID:19519879
- nac (neuronally altered carbohydrate): Gfr<1> (heat sensitive) PMID:2463162; Gfr<1> (recessive) PMID:8454205
- Fmr1: Fmr1<B55> (adult stage) PMID:20519966; Fmr1<3> (adult stage) PMID:20519966
- Swg: Swg<X118> (dominant, heat sensitive) PMID:15051736
- Pal1: Pal1<2>
- aperA: aperA<1> (recessive) PMID:3104568
- gl: gl<1> (larval stage, recessive) PMID:10212293; gl<60j> (larval stage, recessive) PMID:10212293
- hig: hig<dd37> PMID:8625810; hig<dd37> (recessive) PMID:8461133
- eIF4EHP: eIF4EHP<BG01713> (recessive) PMID:19519879
- Rtnl1: Rtnl1<BG02081> (recessive) PMID:19519879; Rtnl1<BG02077> (recessive) PMID:19519879
- cyc: cyc<unspecified> PMID:10446052; cyc<01> PMID:12015603; cyc<01> PMID:16753559
- tilB: tilB<1> (larval stage) PMID:8011334; tilB<2> (larval stage) PMID:8011334
- Spn: Spn<BG01011> (recessive) PMID:19519879
- Clk: Clk<unspecified> PMID:10446052; Clk<Jrk> PMID:16176360
- Rh6: Rh6<1> (larval stage) PMID:24702462; Rh6<G> (larval stage) PMID:38359821
- tilN: tilN<1> (larval stage) PMID:8011334; tilN<1> (larval stage)
- lgr: lgr<fg> (larval stage, recessive) PMID:11342381
- g: g<1> (recessive) PMID:10790396
- smi51A: smi51A<1> (recessive) PMID:8722782
- nSyb: nSyb<unspecified> PMID:10087058
- pxb: pxb<BG01912> (recessive) PMID:19519879
- Brkd: Brkd<J29> (dominant, heat sensitive) PMID:15051736
- nompF: nompF<1> (recessive) PMID:10934246
- Ir7c: Ir7c<GAL4> (adult stage) PMID:38573740
- Ggt-1: Ggt1<Δ1523> (larval stage) PMID:24702462
- y: y<unspecified> PMID:8901139
- Z2-2626: Z2-2626<Z2-2626> PMID:18457233
- Tehao: Tehao<BG01765> (recessive) PMID:19519879
- ms(1)413: ms(1)413<3> PMID:407115; ms(1)413<1> PMID:407115; ms(1)413<2> PMID:407115
- ccb: ccb<ks145> PMID:4020527
- CCKLR-17D3: CCKLR-17D3<KK110484> (adult stage) PMID:27020741
- tilH: tilH<1> (larval stage) PMID:8011334; tilH<1> (larval stage)
- lzb: lzb<fg> (larval stage, recessive) PMID:11342381
- bas: bas<1> (semidominant, heat sensitive) PMID:17246073; bas<1> (recessive) PMID:17246073
- AdoR: AdoR<attP> (adult stage, male) PMID:30799021
- fout: fout<1> (recessive) PMID:8454205
- iav: iav<K1> PMID:10469593
- nw: nw<B> (adult stage) PMID:37090156
- Z2-2317: Z2-2317<Z2-2317> PMID:18457233
- tilJ: tilJ<1> (larval stage) PMID:8011334; tilJ<1> (larval stage)
- Ir56b: Ir56b<MB09950> (adult stage) PMID:38573740
- Nsun2: Nsun2<5-2> (adult stage) PMID:39673800
- 5-HT1B (5-hydroxytryptamine (serotonin) receptor 1B): 5-HT1B<KK115609> (adult stage) PMID:27020741; 5-HT1B<KK112342> (adult stage) PMID:27020741; 5-HT1B<UAS.cYa> (adult stage) PMID:27020741
- nompA: nompA<2> (recessive) PMID:10934246; nompA<1> (recessive) PMID:10934246
- Z2-3941: Z2-3941<Z2-3941> PMID:18457233
- Hypnos-1 (Hypoxia, anoxia, sensitive 1): Hypnos-1<N> (dominant) PMID:9380715
- dsf: dsf<1> (male) PMID:11206081
- BG00372: BG00372<BG00372> (recessive) PMID:19519879
- l(1)adl3: l(1)adl3<1> (heat sensitive)
- nmo: nmo<P1> (dominant) PMID:12042820
- syd: syd<Z> (recessive) PMID:11106729
- BG01130: BG01130<BG01130> (recessive) PMID:19519879
- Nlg2: Nlg2<KO17> (adult stage) PMID:23792025
- smi79E: smi79E<1> (recessive) PMID:8722782
- BG01693: BG01693<BG01693> (recessive) PMID:19519879
- Flutter (Flutter): Flutter<1> (semidominant) PMID:6811687; Flutter<unspecified> (dominant)
- Dhrs4: Dhrs4<KG07864> (adult stage) PMID:33981260
- Ptpmeg: Ptpmeg<1> PMID:17138662
- loco: loco<A1> (recessive) PMID:10079238; loco<M1> (recessive) PMID:10079238
- ETH: ETH<25b> PMID:11807040
- tutl (turtle): tutl<01085> (larval stage, recessive) PMID:11312296; tutl<k14703> (larval stage, recessive) PMID:11312296; tutl<k14703> (adult stage, recessive) PMID:11312296; 6 more
- CG11699: CG11699<EY05909> PMID:21625551
- zyd: zyd<1> (adult stage, recessive, heat sensitive) PMID:23325253; zyd<2> (adult stage, recessive, heat sensitive) PMID:23325253; zyd<3> (adult stage, recessive, heat sensitive) PMID:23325253; 1 more
- cxb: cxb<1> PMID:4020527
- demo: demo<1>
- ss (spineless): ss<a> PMID:8650222; ss<a> PMID:11401203
- Tmem63: Tmem63<KO> (adult stage) PMID:35780140
- mRNA-cap: pir<5G10>
- cuc: cuc<1> PMID:8244010; cuc<2> PMID:8244010
- sol: sol<1078> PMID:1714593; sol<1> (recessive) PMID:3104567
- ben: ben<unspecified> PMID:8486998; ben<1> (recessive) PMID:6699687
- sina: sina<2> (adult stage) PMID:2146028; sina<3> (adult stage) PMID:2146028
- amn: amn<V13s> (recessive); amn<EX> (recessive) PMID:7754370; amn<1> PMID:8367473
- TrpA1: TrpA1<ins> PMID:18548007; TrpA1<1> (larval stage) PMID:38359821
- tilI: tilI<1> (larval stage); tilI<1> (larval stage) PMID:8011334
- moody: moody<EP1529> PMID:16213219
- pky: pky<loc> (larval stage, recessive) PMID:11342381
- sgll: sgll<95> (adult stage) PMID:31261385
- app: app<s> (recessive)
- 5-HT2B: 5-HT2B<KK111548> (adult stage) PMID:27020741; 5-HT2B<MB11858> (adult stage) PMID:27020741
- CG14109: dokb<+1> (adult stage) PMID:38688961; dokb<n1> (adult stage) PMID:38688961; dokb<+2> (adult stage) PMID:38688961
- dare: dare<1>
- mbm: mbm<N337> PMID:4020527; mbm<N337> PMID:11711680
- twy: twy<57-2> (larval stage, recessive) PMID:36669498
- Fa2h: Fa2h<KO2> (larval stage) PMID:38359821; Fa2h<w+> (larval stage) PMID:38359821; Fa2h<KO1> (larval stage) PMID:38359821
- drd: drd<1> (adult stage) PMID:8494644
- BG00386: BG00386<BG00386> (recessive) PMID:19519879
- siz (schizo): Iqsec<BG00735> (recessive) PMID:19519879
- stnA: stnA<12> (recessive) PMID:8462853; stnA<1> (recessive) PMID:8462853; stnA<7>; 9 more
- sbb (scribbler): sbb<03432>; sbb<03432> (larval stage, recessive) PMID:11342381
- CheB42a: CheB42a<Δ5-22> PMID:16129837
- ChAT: ChAT<m0.8> PMID:8550879; ChAT<m7.4> PMID:8550879; ChAT<m1.2> PMID:8550879
- cry: cry<b> PMID:20098414; cry<01> (adult stage) PMID:28489826; cry<01> (recessive) PMID:18641630; 2 more
- sv: sv<de> (recessive) PMID:10207150
- lnr (lingerer on 2L): lnr<fg> (larval stage, recessive) PMID:11342381
- smi26D: smi26D<1> (recessive) PMID:8722782
- mbd: mbd<1> PMID:4020527
- cpo: cpo<1> (recessive) PMID:1427076; cpo<2> (recessive) PMID:1427076; cpo<v3> PMID:1644278; 2 more
- Z2-2729: Z2-2729<Z2-2729> PMID:18457233
- noc: noc<BG01916> (recessive) PMID:19519879
- Cep89: Cep89<26-6> (larval stage, recessive) PMID:36669498
- hid: hid<GMR.PG> (larval stage, recessive) PMID:10212293
- Trf: Trf<1>; Trf<1> (recessive) PMID:8429912
- Hk: Hk<1> (male) PMID:9178259; Hk<1> (recessive) PMID:2155153; Hk<1> (recessive) PMID:1334137; 3 more
- Hsp83: Hsp83<08445> PMID:12015603
- dpn: dpn<1> (recessive) PMID:1525829
- elav: elav<20> (heat sensitive) PMID:8582616; elav<ts1> PMID:3926976; elav<19> PMID:8582616; 2 more
- 5-HT1A: 5-HT1A<Δ5kb> PMID:16753559
- Obp99d: Obp99d<BG00375> (recessive) PMID:19519879
- ltr: ltr<fg> (larval stage, recessive) PMID:11342381
- stnB: stnB<14> (recessive) PMID:8462853
- Pen: Pen<mbmB> PMID:4020527; Pen<k14401a> (dominant) PMID:12042820
- disco (disconnected): disco<3> PMID:11470898; disco<2> PMID:16176360
- eas: eas<2> (recessive) PMID:7923374; eas<2> (recessive) PMID:17246073; eas<1> PMID:3129335; 3 more
- ed: ed<BG02095> (recessive) PMID:19519879
- febB: febB<3> (recessive) PMID:2116124; febB<1> (recessive) PMID:2116124
- Ilp7: Ilp7<hs.PY> (female) PMID:18356529
- scrib: scrib<smi97B> (recessive) PMID:8722782
- E2f1: E2f1<07172> PMID:9271122; E2f1<91> PMID:9271122
- Act5C: Act5C<BG01299> (recessive) PMID:19519879
- P43: P43<1>
- Mocs1: Mocs1<d03517> (adult stage) PMID:30606245; Mocs1<+t4.6> (adult stage) PMID:30606245; Mocs1<1> (adult stage) PMID:30606245
- hang: hang<AE10> (adult stage) PMID:33981260
- na (narrow abdomen): na<unspecified> PMID:12498692
- rempA: rempA<1> (recessive) PMID:10934246
- Ugt36D1: Ugt36D1<BG01757> (recessive) PMID:19519879
- Prp16: Prp16<BG02128> (recessive) PMID:19519879
- emc: emc<BG00986> (recessive) PMID:19519879
- BG01402: BG01402<BG01402> (recessive) PMID:19519879
- Sh: Sh<16> (dominant) PMID:17246073; Sh<16> PMID:2551680; Sh<16> PMID:15858564; 37 more
- P37: P37<1>
- LanA: LanA<BG01662> (recessive) PMID:19519879
- tll: tll<l49> (late embryonic stage) PMID:17577205
- nofA (no object fixation A): nofA<S100>
- Mvl: Mvl<8> (recessive) PMID:7621816; Mvl<23M> (recessive) PMID:7621816; Mvl<J2> (recessive) PMID:7621816; 4 more
- lark: lark<1> (dominant) PMID:8307324
- sesB: sesB<9Ed-4> (recessive) PMID:10511565
- qvr: qvr<EY04063> (recessive) PMID:18635795; qvr<f01257> PMID:18635795; qvr<1> PMID:18635795; 1 more
- Rh7: Rh7<1> (adult stage) PMID:28489826
- Gp150: Gp150<BG01043> (recessive) PMID:19519879
- slgB: slgB<1>
- FoxP: FoxP<del> (adult stage) PMID:30753188
- bi: bi<omb-1> (semidominant) PMID:1741374; bi<omb-1> PMID:4020527; bi<omb-1>
- nompI: nompI<1> (recessive) PMID:10934246
- rempD: rempD<1> (recessive) PMID:10934246
- Ca-alpha1T: Ca-α1T<Gal4> (adult stage) PMID:26647714
- Invadolysin: Invadolysin<4Y7> PMID:23943867
- mle: mle<nap-ts2> (recessive, heat sensitive) PMID:1653649; mle<nap-ts1> PMID:6100306; mle<nap-ts5> (recessive, heat sensitive) PMID:1653649; 9 more
- Ir40a: Ir40a<1> (adult stage) PMID:28736172
- Tk: Tk<Δ1> (adult stage, recessive) PMID:24439378
- Fkbp14: Fkbp14<BG02644> (recessive) PMID:19519879
- BG01046: BG01046<BG01046> (recessive) PMID:19519879
- tilL: tilL<1> (larval stage); tilL<1> (larval stage) PMID:8011334
- Kdm4A: Kdm4A<KG04636> PMID:19786080
- Tm1: Tm1<02299> (recessive) PMID:8635457
- CG43759: CG43759<BG00670> (recessive) PMID:19519879
- Gad1: Gad1<L352F> (larval stage) PMID:24702462
- tilF: tilF<1> (larval stage); tilF<1> (larval stage) PMID:8011334
- sesA: sesA<1>
- Galphaq: Gαq<1> (recessive) PMID:7576640
- CG8176: Sgip1<KO-WS> (adult stage) PMID:39332416
- Btk: Btk<fic-P>; Btk<fic-P> PMID:17464798

Phenotype: abnormal behavior
Phenotype that is any abnormality in behavior (GO:0007610). 'behavior' is defined as: 'The internally coordinated responses (actions or inactions) of animals (individuals or groups) to internal or external stimuli, via a mechanism that involves nervous system activity.'
Identifier: FBcv:0000387
Synonyms: behavior defective; behaviour defective; behavioural
Parent terms: is a phenotype
Child terms with annotated genes: abnormal learning (109); abnormal memory (173); abnormal chemosensory behavior (104); abnormal visual behavior (85); abnormal locomotor behavior (758); abnormal jumping (26); abnormal feeding behavior (88); abnormal grooming behavior (26); abnormal touch response (57); photoperiod response variant (9); abnormal hatching behavior (3); abnormal circadian behavior (107); abnormal mating behavior (180); abnormal oviposition (5)
